ventricular cardiac muscle tissue morphogenesis (GO:0055010)
Homo sapiens, miEAA, GO Annotations indirect mature

microRNAs (271):
hsa-miR-3616-5p, hsa-miR-21-5p, hsa-miR-892a, hsa-miR-324-3p, hsa-miR-101-3p, hsa-miR-548ae-3p, hsa-miR-3125, hsa-miR-5589-3p, hsa-miR-4763-3p, hsa-miR-1250-3p, hsa-miR-4795-5p, hsa-miR-4736, hsa-miR-3606-3p, hsa-let-7f-5p, hsa-miR-548j-3p, hsa-miR-519d-3p, hsa-miR-3137, hsa-miR-590-5p, hsa-miR-198, hsa-miR-374a-5p, hsa-miR-296-3p, hsa-miR-4524a-5p, hsa-miR-6825-3p, hsa-miR-3916, hsa-miR-375-3p,
hsa-miR-888-5p, hsa-miR-499b-5p, hsa-miR-541-5p, hsa-miR-146a-5p, hsa-miR-520h, hsa-miR-193b-3p, hsa-miR-382-3p, hsa-miR-6763-5p, hsa-miR-4458, hsa-miR-670-5p, hsa-miR-1185-5p, hsa-miR-33a-3p, hsa-miR-6867-5p, hsa-miR-29b-3p, hsa-miR-6831-5p, hsa-miR-670-3p, hsa-miR-186-5p, hsa-miR-510-5p, hsa-miR-15a-5p, hsa-miR-190a-3p, hsa-miR-6817-3p, hsa-miR-17-5p, hsa-miR-3679-5p, hsa-miR-4784, hsa-miR-1238-3p,
hsa-miR-218-5p, hsa-miR-3690, hsa-miR-4652-3p, hsa-miR-544a, hsa-miR-6780b-5p, hsa-miR-4768-3p, hsa-miR-5011-5p, hsa-miR-4261, hsa-miR-451b, hsa-miR-6838-5p, hsa-miR-7111-3p, hsa-miR-3681-3p, hsa-miR-29b-1-5p, hsa-miR-450a-2-3p, hsa-miR-4500, hsa-miR-367-3p, hsa-miR-223-5p, hsa-let-7g-3p, hsa-miR-128-3p, hsa-miR-633, hsa-miR-573, hsa-miR-497-5p, hsa-miR-574-3p, hsa-miR-8070, hsa-miR-4262,
hsa-miR-99a-5p, hsa-miR-603, hsa-miR-222-3p, hsa-miR-877-5p, hsa-miR-24-3p, hsa-miR-548aq-3p, hsa-miR-6864-3p, hsa-miR-1244, hsa-miR-19b-1-5p, hsa-miR-548x-3p, hsa-miR-4789-3p, hsa-miR-3927-3p, hsa-miR-363-3p, hsa-miR-582-5p, hsa-miR-7150, hsa-miR-6873-3p, hsa-miR-96-3p, hsa-miR-329-3p, hsa-miR-217-5p, hsa-let-7a-5p, hsa-miR-103a-3p, hsa-miR-4666a-5p, hsa-miR-873-3p, hsa-let-7b-5p, hsa-miR-7157-5p,
hsa-miR-211-5p, hsa-miR-574-5p, hsa-miR-19b-3p, hsa-miR-369-5p, hsa-miR-548f-3p, hsa-miR-6715a-3p, hsa-miR-1-3p, hsa-miR-4638-3p, hsa-miR-4650-3p, hsa-miR-8485, hsa-miR-133a-3p, hsa-miR-6828-3p, hsa-miR-548u, hsa-miR-369-3p, hsa-miR-92a-1-5p, hsa-miR-374b-3p, hsa-miR-6835-3p, hsa-miR-7108-5p, hsa-miR-181c-5p, hsa-miR-6810-5p, hsa-miR-144-3p, hsa-miR-4655-5p, hsa-miR-3664-3p, hsa-miR-195-5p, hsa-miR-107,
hsa-miR-766-5p, hsa-miR-5692b, hsa-miR-499a-3p, hsa-miR-10b-5p, hsa-miR-1277-5p, hsa-miR-335-5p, hsa-miR-503-5p, hsa-miR-377-3p, hsa-miR-196b-5p, hsa-miR-6077, hsa-miR-520g-3p, hsa-miR-675-5p, hsa-miR-3605-5p, hsa-miR-93-5p, hsa-miR-489-3p, hsa-miR-151b, hsa-miR-433-3p, hsa-miR-6831-3p, hsa-miR-6071, hsa-miR-4432, hsa-miR-567, hsa-miR-125b-5p, hsa-miR-5681a, hsa-miR-202-3p, hsa-miR-106a-5p,
hsa-miR-3672, hsa-miR-3925-5p, hsa-miR-4501, hsa-miR-155-3p, hsa-miR-6783-5p, hsa-let-7e-5p, hsa-miR-4450, hsa-miR-561-5p, hsa-miR-216a-5p, hsa-miR-92a-3p, hsa-miR-3924, hsa-miR-25-3p, hsa-let-7d-5p, hsa-miR-3685, hsa-miR-577, hsa-miR-6769b-3p, hsa-miR-4282, hsa-miR-4725-3p, hsa-miR-6857-5p, hsa-miR-889-3p, hsa-miR-4743-3p, hsa-miR-646, hsa-let-7i-3p, hsa-miR-545-3p, hsa-miR-548a-3p,
hsa-miR-548e-3p, hsa-miR-4787-3p, hsa-miR-513a-5p, hsa-miR-548ar-3p, hsa-miR-181d-5p, hsa-miR-3686, hsa-miR-3183, hsa-let-7c-5p, hsa-miR-151a-5p, hsa-miR-6507-3p, hsa-miR-330-3p, hsa-miR-6761-3p, hsa-miR-148b-3p, hsa-miR-216a-3p, hsa-miR-374b-5p, hsa-miR-6830-5p, hsa-miR-20a-5p, hsa-miR-513a-3p, hsa-miR-27b-3p, hsa-let-7f-1-3p, hsa-miR-5692c, hsa-miR-16-5p, hsa-miR-27a-3p, hsa-miR-4496, hsa-miR-130b-5p,
hsa-miR-4775, hsa-miR-181b-5p, hsa-miR-5582-3p, hsa-miR-185-5p, hsa-miR-561-3p, hsa-miR-297, hsa-miR-362-3p, hsa-miR-106b-5p, hsa-miR-3941, hsa-miR-410-3p, hsa-miR-20b-3p, hsa-miR-122-5p, hsa-miR-100-5p, hsa-miR-181a-5p, hsa-miR-3150b-3p, hsa-miR-505-5p, hsa-miR-466, hsa-miR-3150a-3p, hsa-miR-548am-3p, hsa-miR-34a-5p, hsa-miR-675-3p, hsa-miR-548ah-3p, hsa-miR-145-3p, hsa-let-7g-5p, hsa-miR-4723-3p,
hsa-miR-548c-3p, hsa-miR-98-5p, hsa-miR-548az-3p, hsa-miR-644a, hsa-miR-424-5p, hsa-miR-4433a-3p, hsa-miR-4753-3p, hsa-miR-3174, hsa-miR-376a-3p, hsa-miR-7161-5p, hsa-miR-2681-5p, hsa-miR-6780a-3p, hsa-miR-7110-3p, hsa-miR-26b-5p, hsa-miR-320a-3p, hsa-let-7i-5p, hsa-miR-1207-5p, hsa-miR-4310, hsa-miR-4524b-5p, hsa-miR-136-3p, hsa-miR-6735-3p, hsa-miR-6832-5p, hsa-miR-422a, hsa-miR-130a-3p, hsa-miR-513c-3p,
hsa-miR-6881-3p, hsa-miR-4271, hsa-miR-6859-5p, hsa-miR-543, hsa-miR-15b-5p, hsa-miR-106a-3p, hsa-miR-744-5p, hsa-miR-196a-5p, hsa-miR-499b-3p, hsa-miR-137-3p, hsa-miR-32-5p, hsa-miR-663a, hsa-miR-3973, hsa-miR-92b-3p, hsa-miR-663b, hsa-miR-124-3p, hsa-miR-8064, hsa-miR-548aj-3p, hsa-miR-4732-5p, hsa-miR-595, hsa-miR-2110
